Escherichia coli S88: curated Gene Ontology annotations
Source: UniProt-GOA
Evidence codes: EXP inferred from experiment; ISS sequence or structural similarity

S-methyl-5-thioribose kinase activity (molecular function, GO:0046522)
- mtnK (Methylthioribose kinase): enables, EXP PMID:31950558

S-methyl-5-thioribose-1-phosphate isomerase activity (molecular function, GO:0046523)
- mtnA (Methylthioribose-1-phosphate isomerase): enables, EXP PMID:31950558

adenosylhomocysteine nucleosidase activity (molecular function, GO:0008782)
- mtnN (5'-methylthioadenosine/S-adenosylhomocysteine nucleosidase): enables, EXP PMID:31950558

glycerol kinase activity (molecular function, GO:0004370)
- glpK (Glycerol kinase): enables, ISS

magnesium ion binding (molecular function, GO:0000287)
- cof (HMP-PP phosphatase): enables, ISS

methylthioadenosine nucleosidase activity (molecular function, GO:0008930)
- mtnN: enables, EXP PMID:31950558

phosphatase activity (molecular function, GO:0016791)
- cof: enables, ISS

protein homodimerization activity (molecular function, GO:0042803)
- hemF (Oxygen-dependent coproporphyrinogen-III oxidase): enables, ISS

ribonucleoside triphosphate phosphatase activity (molecular function, GO:0017111)
- yjjX (Inosine/xanthosine triphosphatase): enables, ISS

glycerol metabolic process (biological process, GO:0006071)
- glpK: involved in, ISS
